Organism: Homo sapiens
Source: Harmonizome dataset HMDB Metabolites of Enzymes
Set type: metabolite
Association: protein-metabolite associations by manual literature curation
Measurement: association by literature curation

Genes (80):
PIGA PREX1 PLCD1 PLCXD1 PLA1A PLCB1 PIP4P1 PIP4P2 TPTE2 PLEKHA8 PIGO PISD PIGG INPPL1 INPP5D PITPNM2 PLCB2 PLCXD3 PLCH2 PLCXD2 PIGW PTDSS1 PIGC PLCB3 PITPNA
ASAP1 ATP10A PTEN PITPNM1 PLCE1 PIGL PITPNC1 PLSCR3 PIGB PIK3CG ACAP1 PIK3C3 ATP11A PIK3CD PLCD3 ATP8A2 PIGS PIGX CAVIN2 PLSCR4 PITPNM3 ATP8B1 PIGF PLCG1 PIGT
PIK3CB PIGN PIGY ATP9A ATP8A1 PIGQ PLCH1 PLSCR1 PIK3CA PLCZ1 ATP11C PIGH PLCB4 PIGU PITPNB PIGM PIGV PLCD4 PLCG2 PLTP ATP10B ATP8B3 ATP8B4 PLSCR5 ATP8B2
ATP10D PTDSS2 PIGZ ATP11B PLSCR2

Set: PIP2(16:0/22:4(7Z,10Z,13Z,16Z))
Link: http://www.hmdb.ca/metabolites/HMDB10048
